Set: STAT1::STAT2
Species: Homo sapiens
Database: Harmonizome dataset JASPAR Predicted Human Transcription Factor Targets 2025
Link: https://jaspar.elixir.no/matrix/MA0517.2
Set type: transcription factor
Association: target gene-transcription factor associations predicted using known transcription factor binding site motifs
Measurement: association by computational motif search

Genes (2499):
H4C15, H3C7, ASB8, CRNKL1, SYNGAP1, PSG8, H2AC11, MRC1, SLCO2A1, CLEC4E, MTIF2, TEX101, ZNF211, PNKD, LAMP3, PAPPA2, AKR1C1, FBXW8, DEFB114, ZNF528, ANKEF1, CD28, TMEM176A, COL9A1, SCGB1D1,
AREG, HBB, MPG, ACOD1, DRD3, DSPP, CRISP2, SHOX, CHURC1-FNTB, KLRF2, IL18RAP, CYP3A7-CYP3A51P, MPZL1, B4GALT3, ACSM2A, GYPE, SAA4, RNASE1, OR10D3, DRD2, BCL2L13, LSM6, PRR7, CCR1, CT45A1,
ETFBKMT, VCX3B, C1GALT1, KDM4F, MPZ, INPP4A, RERGL, CCZ1B, GNE, RHOH, GLB1L3, ZNF831, SAXO5, HLA-DQA1, BNIPL, AKAP11, PRSS41, TPD52L1, KCNJ9, MBNL1, KIF20B, LYRM9, IL17F, SLC19A1, KLRB1,
CAPN3, GMNN, MRLN, GRID2, CES3, PRR20E, OAS2, H2BC4, AFM, ZNF165, LRRC19, RPS24, TRIM6-TRIM34, MAGT1, RHNO1, CECR2, CADPS2, BRIP1, SLC39A13-AS1, GUCY1A1, SLC4A4, FAN1, OR2M4, FPR1, OR4M2B,
GARIN2, NDUFC2, DCN, VSIG2, MYOZ2, IZUMO1R, CD2, SMARCA5, PSMA7, COASY, ZNF613, ACBD5, GLRA2, HORMAD1, HRNR, FAM8A1, TEX47, NPRL3, KDM3A, NT5C1B-RDH14, RASSF3, RGPD1, FAM170B, FRG2, POSTN,
ITGAL, KLHL8, TMEM109, CNTN6, ARHGAP9, PSG9, KLKB1, DHX8, TECTA, OLR1, ART3, KLC3, ZNF493, ZDHHC2, IPO7, PTBP1, DSCAM, N4BP3, SRSF8, CCDC39, OS9, TM9SF2, ST8SIA5, OTUD6B, TSC22D3,
PRELID3A, SPRY1, KLHL41, COL8A1, MYL7, OR6V1, DPYD, SLCO1B3-SLCO1B7, CASP12, LITAFD, MAP3K20, GIMAP2, SH3YL1, MROH9, GPX8, LGI1, PGM5, UCP1, RIT2, PHACTR1, SPRR1B, PPAN-P2RY11, PBOV1, CCRL2, OR10K2,
SUOX, SLC22A10, RGS18, CTSS, CCL28, MS4A10, PSG7, BTN3A2, F2RL2, MYLIP, GOLGA6L9, PRAMEF33, ZSCAN26, STAM, PSG5, GPR18, CD86, NECAP1, IFNE, HPSE2, PRSS58, COL10A1, MYO1H, FDX1, IZUMO3,
TAC4, SLC7A8, COPS7A, PLEKHG6, MAP4K5, ZFAND2B, CASP10, UCHL1, FRG2B, GLMN, NSUN4, FAM236C, SLC7A7, SGCD, PLAC1, NXPE1, OR8I2, CTNNB1, ANO3, RBM3, RGN, APBA2, HECA, POLG2, HTR4,
ARL4D, SYT12, MRPS35, LIPH, ZNF76, SMC5, ADH1A, MTR, CDH17, THAP3, MRGPRX3, OR6Q1, CHRFAM7A, AKAP6, MNDA, GPR65, PMEL, LRIF1, PSG11, AKR1C3, TMC5, CHRM3, FAM110B, PHF11, BCL11B,
OR51E2, OR51C1, GNGT1, CDH26, ZNF169, KCNJ16, ACTL6A, LMOD3, TSEN2, TXNDC9, CYP20A1, STIL, DDX60, SAMD9, SAMD9L, BBC3, NEDD1, B4GALT7, LRRTM2, FHDC1, OR4D5, ZBTB6, WDR49, OR10H3, MTM1,
CEP85, RADX, VCX, ZNF354B, IFNA7, RNF13, CXXC5, TMEM86A, PRAMEF15, RARS1, DIS3L2, WASH8P, IFNA21, PNPLA1, NLRC4, IGSF6, SERPINB13, ZNF202, FIBIN, ACTL8, MUC7, ARMH2, OAZ3, CEP97, CARD16,
ZNF136, SLC19A3, PRAMEF12, MANBAL, OR10A2, FZD1, RUNX3, PHF14, TTC8, MSGN1, LYPLAL1, PLEKHA8, ADD1, GFM1, DBR1, ANKRD1, CCDC170, TSKS, NRXN1, PIK3CG, TMEM33, MAPRE2, PRR23D2, TOX4, TBC1D16,
GPR183, OR6F1, MT1E, RBAK-RBAKDN, KCNJ13, MT1F, CCDC7, SULT6B1, SERPINB10, VPS72, SFRP4, MS4A4E, NPAS1, PMCH, NPL, TMC7, FMO4, RAB11A, TAF13, POU2F3, DUSP13B, VCAM1, SPINT4, ATP13A3, OR1K1,
CTSC, PFDN1, ENTHD1, ARSJ, COMMD8, CREBL2, HNRNPCL4, OR6C65, MAGED4, SULF1, FGF13, CNKSR3, MID2, MMP13, PRSS23, CDK15, CYB5R2, PCDHB11, OR4C11, DNAJC10, PSMB4, ESR1, MPEG1, NDUFA2, BCL2L15,
GALNT1, OR4E2, RIMBP2, CDY2B, ARK2N, NT5DC4, MRPL52, CDY1B, PABIR1, CLDN12, ZNF33A, NCAPG, WDR48, FAM177A1, TRAF1, IL21, ATAT1, PLAAT1, FOLR2, CDC16, PSG3, KIAA1586, LGALS9, METAP2, NLRP8,
PCNX2, EXOSC9, ATG10, CCDC169-SOHLH2, ARHGAP5, ANXA1, OSBPL6, CIRBP, TMEM38B, JAML, UBLCP1, GPR87, MUC19, TEX46, POU3F4, CCDC61, SLMAP, MIGA1, H2AC4, CPAMD8, CPQ, SLC2A14, TCP11, GON4L, MMP1,
ADIPOR2, DAG1, PM20D1, XAGE1A, SLFN14, LASP1, TIGIT, EAPP, ASDURF, IFI6, EXTL1, UBE2C, PPP1R16B, FMC1-LUC7L2, KNG1, ZNF805, GALNT14, ATP1A2, OSBPL9, TMEM201, GPHRA, BTBD3, KLHL31, CRIPTO3, SMOX,
PCBP4, PRMT1, MGA, DPT, ADGRE1, SMLR1, OR4M1, LAMP2, PLEKHA4, FOXN2, MVB12A, BST2, MEP1B, HERC5, MAK16, NR3C1, SERPINA9, ACAD9, CLEC3A, TRMT10C, TAS2R10, RNASEL, PTPRQ, LY6S, IFNA17,
IFNL1, KRTAP20-4, GNG5, LRRC43, PNN, ZFX, CCL25, BIRC2, CCN5, MBD3L4, WDR7, IFNA10, INTS6L, HELLS, ADAMDEC1, PGM2, RPL27, ETV6, KLK11, CEACAM21, RBM15, MSTN, CELA3A, ADGRL2, DTX4,
MFSD11, RCN3, BUB1B-PAK6, FAM161B, GINM1, KCNN4, KCNH8, OCLN, H2AL3, UBA1, TINAG, OR10A5, PLA1A, RCBTB1, ADAM18, FSHR, AKR1B10, TCF7L2, PCDHGA12, ZNF547, TMEM191B, RNF182, HLA-DQB2, FGG, DYRK4,
CBY2, ITGBL1, RORB, ZNF543, FUZ, RAPGEF3, MBNL2, CEBPE, BRI3BP, ZNF689, GOLGA6C, OR7G3, TSPAN19, LRRIQ1, FTO, IFNA4, EXOC6, SMAP2, MIURF, OMD, ARMCX2, CHMP4B, CACNA1F, P2RY10, TSTD1,
KRT10, MRGPRX2, C1QTNF1, LCOR, COL14A1, SMIM11, SAXO1, RRAGA, COX4I2, EEF1AKMT4-ECE2, HIC2, PRAMEF26, ISLR2, CHORDC1, ADPRM, HNRNPA1L2, NUMB, AP2S1, PPDPFL, DDX17, CD101, TEP1, AIFM2, UBE3B, CNGB3,
AKAP7, SOS1, TTPAL, TAS2R39, RNF180, CCNJ, AHSG, TAF15, HSD17B6, GIMD1, BCL9, CFAP144, BABAM2, TMEM154, ATAD3C, CR1, EVI5, IFNB1, SPZ1, CFAP77, SAMD3, TMEM200A, MSMP, DNAJC5, TRIM43,
TMEM236, NAB1, H2BC15, PIGG, TMEM190, ZBP1, PRPF38B, YEATS4, RPL5, TAL2, TMPRSS4, CD34, IBSP, FCGR1A, CMTR1, MAML2, GPR161, CPA4, UBR3, CCDC22, ATF6, NPIPA5, ADH1B, OR5M3, CCDC141,
TOGARAM2, ADH1C, PLA2G2D, ZNF578, MEP1A, SLC25A14, SREK1, SULT1B1, LAMA4, SLCO1C1, LIPN, RPL36A, TLR4, PBX1, ACKR4, ZNF491, TAS2R46, GAD2, GRIA3, PDE7B, PARP2, PQBP1, CRTAP, LOXL2, STYX,
MMP14, VDAC2, MYBPC1, CHMP2A, MGAT4C, GPR88, PLPP6, GDNF, OLFML3, OR9Q1, GTF2H2C, ANXA3, BRPF3, HTR2A, SAP30L, SHROOM3, SNCA, LIMS1, MBOAT4, ZNF534, BLTP3A, DMAP1, SRFBP1, PSMD10, ATG4A,
SPATA7, ASB5, WDR45, BMP6, ICE1, HAS2, ROBO3, OR2T5, PEBP1, VSIG10, COQ6, TRIML2, CSRP3, OR4D11, AIMP1, ZFYVE16, STX3, SYN2, GPR82, RNF41, HABP2, GPR52, IHO1, CEP78, PORCN,
LRP5, PKD2L2, PRDX5, NR2F1, GAGE12B, MS4A8, ICAM4, IFNAR2, TXLNB, FBXO9, TRIM22, PTPRA, NTN1, AQP11, ZFYVE19, ADAM2, NPS, MS4A13, SLC44A3, MRPL21, MLLT10, GPR21, GPD1L, C1D, AXIN2,
PLCL2, NPIPB2, ANKRD54, FOCAD, MOG, OR52A5, SMARCAL1, CD163L1, OR4C15, TREML1, WARS1, NWD1, GFY, OR1L4, PTH2, GSTA2, EPYC, AURKB, CD84, SRGAP2, CGAS, SLC25A26, OR51B6, ZNF800, EEIG2,
ADM2, EFCAB3, MINAR1, NPIPB12, SASH1, FKBP11, ZNF583, SLC5A12, SLC22A5, PTN, CDH19, RLIG1, RIOK1, LIPI, MALRD1, TCEAL4, DYNC2I1, TARDBP, LRRC8C, COX19, TGFBR3, OR51L1, ADH7, CCNT2, ANGPTL4,
FHAD1, APOBEC4, OR8B2, ADGRG4, MIA, STON1-GTF2A1L, ADGRE5, DDX3Y, UGT2B11, SUPT16H, CXCR5, GRHL3, FAH, LIPJ, GLIPR1L2, WWOX, ZFYVE9, KDM4A, ARMCX3, HTR2B, FGA, GRM1, KANSL1, BCHE, BCAN,
OR2AJ1, DYRK2, ZNF197, DEGS1, CFAP161, CLASP1, CD69, ACE2, OR4F17, RPGRIP1, IL6R, CCL26, NLGN1, KCNE2, IFIT1, AMTN, IFNW1, NMI, FNDC9, MRPS30, IL33, CTNNBL1, IRF8, PITRM1, B3GALT5,
KCNJ15, MRPL50, PNPO, STT3A, TXNL1, OR8G3, BICRAL, ZNF334, DCLK2, EBF1, NUP160, TMBIM4, B3GALT2, SPTA1, ERVV-1, MLANA, CHURC1, STX11, ARPC2, MMAB, OR1B1, GPC6, GSTM2, ZKSCAN2, PRKD1,
TGM2, MELK, LRP12, FAM117A, STEEP1, SMCP, PATE3, MEI4, KRTAP3-3, RAB41, GAPT, ZNF677, HLA-E, SEMA3E, HAO2, OTX2, CD99, BMP15, GREM1, ELOA, MPV17L, PMP22, EVA1C, PCDHAC2, H1-8,
TMEM31, RAP2C, MFAP5, TAF1A, H3C13, SAA2, NFIB, GCSAM, NELFCD, OOSP1, TAS2R7, KCNJ14, STAMBPL1, RBL1, GBP6, TYW1, TM7SF3, FBF1, SRRM5, UBE2E2, AGBL5, MGP, MUCL1, NREP, CASP4,
ABCB7, CALHM4, BET1, TRIM38, TSFM, ABRACL, TRIM77, IRGQ, HSD11B1, LAMB4, TTF2, DEFB106A, NEUROD4, ALG13, OOSP4A, EFEMP2, ARL17B, OR2L5, KDM8, DIPK2B, TRIM23, SMARCB1, FAM241A, PREX2, MED23,
FBXO34, SMARCA2, GLYATL2, OR2T2, DDI2, PLPP3, ZNF17, CTLA4, EXOC4, ZNF559, MAP1LC3B2, NIM1K, CHMP4C, TEX53, CMA1, ABI3BP, TFEC, LCE7A, IRAK2, COL28A1, PLB1, PIKFYVE, EPB41L5, UBE2V2, LOC105378220,
SNRPB2, AMBP, ACOT11, NALF1, METTL17, NTF3, SLC15A2, SLC25A36, TNFSF8, MINDY4, MTHFSD, KLRG1, MOGAT2, CYP21A2, RGS1, PCBP2, TRIM64C, ARMCX6, ST6GAL1, LRRC69, ASB4, OR2T8, OR5L1, PRAMEF5, MGME1,
PDZRN4, TSPAN13, RPE, VAPA, CPED1, MED10, NUP205, MLH3, ATP1A4, UBE4B, GKAP1, BTN1A1, RBM34, CLEC6A, OR1N2, SENP2, CCL7, PPP1R21, STRIP1, MCHR2, RAB6D, OR10A4, ABL2, ZNF345, SYDE1,
FANCC, MC4R, HSPA13, EIF4EBP2, TRAPPC3L, CDCA7, COA4, OR9G4, KRTAP3-1, CHPT1, PRPSAP2, SLC6A5, EBLN2, NLK, BEST3, GPD2, CTPS1, BTN2A1, ERC2, ZFHX4, LDAH, IFIT2, LRGUK, CKAP2, MORF4L2,
LCE3D, DYNLT5, DR1, ZNF721, TMEM196, ERCC4, PLOD3, ZNF84, CPM, CALCB, CD83, GYPB, TAAR8, MYT1L, ETNPPL, NBEAL1, FLG, TEX264, UTS2R, RFX4, DLC1, COLQ, OR10R2, SMIM31, AOC2,
ASGR1, USP50, ADGRE2, WIPF3, PDCD6IP, RAD51AP1, RNF215, ACSM2B, TBL3, OR14L1, NDUFAF1, CTSO, BEX5, JAM2, COX4I1, CD200R1, RFX5, PDE3A, ATP10B, PDHX, ZNF878, GPRC6A, IL5, RPL36A-HNRNPH2, OR2B6,
SLC9B2, NUDT9, UTP15, FCSK, RAD52, ERC1, EIF4G1, VAMP7, AGR3, CCL13, ATP2B4, HCST, WSCD1, SYNDIG1, EPHA7, IYD, CPNE8, RNF20, PNLIPRP2, DHRS7B, TMEM191C, BMS1, SBDS, GOLGA8S, GBP2,
SGIP1, SQOR, MAGEB4, FCGR2A, SLC38A9, ZNF714, FGF1, HTR1E, MYCT1, GNL2, NPBWR1, KCTD3, NME1, ZBTB1, OR7D4, MSS51, NMRAL1, GDA, TRIM39-RPP21, SBSPON, PGAP1, CTAGE9, JPT1, SLITRK6, OR11H12,
SLC38A1, AGXT, RPL4, NEIL3, UBXN8, FAM13B, SSX2B, FKBP14, RAB5B, ENPEP, ST6GALNAC1, KDM1B, TPMT, TSPAN15, GAGE12C, GAGE1, GAGE13, GAGE12H, GAGE12J, GAGE12D, GAGE12E, GAGE12F, GAGE12G, GAGE2E, GAGE2A,
TPST1, LBHD2, NDUFA9, AKAP3, CHEK2, ATG4C, TARP, RNF2, VPS45, FAM174A, TOMM5, NPIPA8, TNRC18, PSMC2, PPY, ZNF410, ARCN1, NUF2, GARIN1A, FABP7, H2BC9, FMN2, PLEKHB2, SNIP1, CCDC74A,
AQP4, SUPT4H1, FBLL1, KEAP1, WDR25, ABCA6, ARHGAP18, CRYBG1, TTLL3, SHH, FYCO1, BTG4, TIFAB, ADAD1, WDPCP, HMGCLL1, ANKAR, PRAP1, TMEM192, DDR2, NR1I2, ACP5, MYL2, CLDN6, OR1C1,
MYPN, UBA5, GPR174, SVOP, MRPL30, SCN11A, RPL11, VPS50, PFKFB1, WDR64, POGLUT2, GYS2, ACTRT3, USP44, CERS2, SREK1IP1, MUC15, SERPINB5, HTN3, UCN3, CBY1, TRDN, CUTC, PHLPP2, MRPL1,
FAF2, LDHB, NLRP4, TOMM40L, POLR3B, SLC17A2, CDKL1, PLPPR5, CLCN4, GTF2H4, ARHGAP25, GRID2IP, EIF5AL1, RAB25, ACP7, SGPP2, SNX29, H2BC17, HSD17B7, ZNF587B, ZNF322, FGL1, RIOK2, CDK18, OR52N2,
ANAPC15, RSRC2, KNTC1, CRYBB2, DRAM1, NR5A2, ANGPTL5, XAF1, ZCCHC9, COG6, RPL23, AP5M1, UBR2, COL6A6, DENND4C, WASHC5, APOBEC3H, SLC39A2, BMPR1B, NUDT12, TBC1D21, SACK1D, FCER1A, PRAMEF20, NDUFS7,
LHPP, UBC, OR10AG1, SLC48A1, SLC8A1, PKD1L3, PRR15L, CTAGE1, SESN3, SCARA3, KIF4B, OR10G7, GPR156, CD1E, CAND2, PLEKHM3, ATP6V0E2, CMPK1, DCAF16, OR51A7, CLSTN3, CXCL10, CLEC4M, HSFY1, PAGE5,
HSD17B11, CLEC7A, ANKFN1, OR4K15, NOAZFP, CCDC54, RAB40AL, ALKBH4, LRWD1, PRKG1, NAA20, IQGAP3, ASCC3, CCDC124, ACKR3, IGBP1, CAGE1, GMFB, MAL2, P2RY8, ZNF85, MGAM2, GEN1, EFEMP1, HM13,
MASP1, PKN2, DPP6, RTP5, STK11IP, APEX2, SULT1A4, UBA2, LILRA5, SULT1C4, KCNK6, LURAP1L, NDUFS5, OR1A2, MED7, CPT1A, COLEC12, RNF8, ANKRD66, RAG2, HORMAD2, SEH1L, SGF29, BMPER, TMCO5A,
SHISAL2B, OPN5, RAD51AP2, TRPM8, EIF3L, CTSA, LDHD, DHRS9, SCEL, AP4S1, FRS2, RABEP2, OR4K2, SDHD, TIMM8B, CRYGA, SMARCE1, BCAP29, CLEC12A, H2BN1, SLC25A21, ISY1-RAB43, IGHMBP2, MRPL35, OR2D3,
KNSTRN, PLEKHA5, PPM1B, SLCO1B3, TSTD2, ZNHIT6, FYB1, ATP6V1E1, C1QTNF7, SOCS4, SPDYE13, ZNF827, ALLC, S1PR3, PRMT9, DAND5, NUP214, CD19, SYNPR, TTLL10, OR4B1, XCR1, HOMEZ, ZG16, ZGLP1,
UGT1A9, ANKRD20A1, HEATR4, EXO5, FOXP1, DUSP19, PRAMEF17, TTR, ZNF114, SEC14L6, OR6C4, IFIT5, PEX13, MAPK15, PDIA5, TATDN2, ENPP5, SPSB2, CLCF1, KIFBP, OR8J3, TAF1B, SNRPC, FRMPD2, CBARP,
ARL14, KREMEN1, CDH12, ASPN, PAGE4, ICAM2, PCDHB8, WDR31, PCDHGA4, THG1L, YIF1B, ZFP90, MTMR14, KRT12, ZFP36, ARL14EPL, CD274, ACTN2, ENTPD1, BORCS5, OTUD4, OR2M5, BTN3A1, TMT1A, PMAIP1,
TDO2, TECTB, RUMY3, DHX36, FAM240B, RPN2, CDRT4, TIMD4, ZNF235, ATP4A, ZNF559-ZNF177, SLC6A4, TMED7, DIS3, OR13H1, PIBF1, SYTL3, UGT8, MRRF, RBM18, ZFP64, ZNF263, EDNRA, PCDHA6, RBMY1D,
POLR2A, GTF2I, ABCC1, TAFAZZIN, UPB1, ZNF189, PCED1B, HBS1L, CLPSL1, FAM47E-STBD1, ZNF260, GCA, OR5A1, ALPK1, IFNA16, FOSB, XIAP, NDUFC2-KCTD14, HDAC2, SECTM1, GPN1, MPHOSPH6, MAML3, PCDHB7, AKAP4,
CARD6, BPHL, CDK5R1, HMGN3, KAT7, ELMOD2, PRKCQ, ZBED6, ZC3H11A, PAPOLB, HOXB3, GLE1, UPRT, TASOR2, SLC23A1, SLC35F3, LRRC31, ADAM21, COX16, SYNJ2BP, SYNJ2BP-COX16, SLC3A1, DHX15, SNTG1, OR2F2,
CNGA3, SLC25A10, PLAT, ANKRD34C, CNTN1, BCR, FZD6, GOLGA6L22, KRTAP13-4, ALG8, FPR3, SLFN12, FAM111A, FMR1, DNAJC12, MACROH2A2, APOL6, PRKAA2, FCRL4, ETV3L, ZNF524, TRIOBP, RCAN1, SGSM3, CDC7,
ENPP3, KCNJ2, PSMC5, CLHC1, KRTAP9-8, DHFR2, RCC1, LARGE1, KRT34, WFDC10B, MUC3B, POMK, GSTO2, DPYSL2, SLC9A4, PAPOLA, IFNA13, TSBP1, EMILIN1, BASP1, GPX6, SH2D4B, ANGEL2, H1-3, CST9L,
SCGN, OR6C1, ERCC6L, CLVS1, MMP27, KCNH5, TNFRSF17, MPP2, PRAMEF7, MCM9, AACS, GPR85, GARS1, JMY, PSMC3, DMGDH, PINX1, AVEN, AGXT2, VPS11, CCDC180, NSFL1C, FAM228A, SLC35F1, MDM4,
GAD1, DEFB109B, CNBD1, ASF1A, ITPR2, DKK1, FILIP1L, CLOCK, CP, LMOD2, VNN2, GALNT6, POM121L2, RGL4, DLX6, CASP9, GPR17, CFAP65, TRPC5OS, ITGB1, CHMP7, DEFB4B, ITFG1, GGA1, FOXG1,
EIF5B, TBC1D19, FAM53A, HNRNPD, HTATSF1, SYT4, SLC38A3, FERMT3, PCDHA7, CDK7, ZNF446, MCCC2, NDUFS4, ACAN, ZNF658, SLC12A4, PBLD, RAB3GAP1, NUDT2, HAPLN1, MYOM1, OR5B2, MEI1, ADD3, SENP1,
OTUD3, IL7, ARMH3, RPL36AL, IL23R, HAX1, PLS1, OCIAD1, M1AP, SLC44A1, TNFSF11, CIDEC, LRIG3, GMDS, METTL16, OR5AS1, F13A1, NDUFB9, GYG1, CCDC196, IL36B, TMEM63B, SLC25A44, ZNF160, FTMT,
PAAF1, PSMG4, TAF11, LINC02560, ARFGEF2, SLC25A33, ALCAM, HEATR9, SUCNR1, PXMP2, CYLC1, RAVER2, PSMA2, MRPL32, DNAJC6, SAP30, SP8, KLHDC9, MRGPRX4, EPC2, SLC10A5, LEF1, SRY, ZFP69, GJB1,
EOMES, TSGA13, TAS2R20, SEMA3C, SH3BP1, HOXC13, CNOT2, CCR5AS, NME7, BLZF1, ZNF222, ATP6AP2, ZDHHC22, PCSK6, HAVCR2, SLC9C2, CATSPER3, PUM2, OR5W2, MINAR2, PRR11, ICA1, PCCA, ADGRL4, GPR22,
VIT, CCN3, CPA2, PDCD2L, LACC1, HAMP, POLR3GL, ANKRD34A, WHAMM, CEP128, LCE1D, ANXA13, CAPN6, KIF24, DECR1, PTAR1, UQCRC1, WWTR1, BAG3, IL2, EGF, TSHB, CLEC9A, TERF1, PLP1,
SNRPG, GPR141, BHLHE41, MAGOHB, STAC, MPC2, FAM186A, TMEM151A, KIF18A, METTL15, KHNYN, LZTS1, MAGIX, CLEC16A, ZNF257, RPS26, KRT26, DTHD1, RBM43, SYF2, LAX1, TRIM49D2, BATF, FOXF2, STON1,
FGF9, EDA, STH, CFAP206, BMP5, CR1L, THRA, DHX34, SMIM20, SIDT2, PLA2G5, SEC14L2, PDE6C, APOLD1, H3-5, SPIN3, SCHIP1, ZNF655, MYT1, PSMB6, AIG1, COX7B2, INSYN2B, PARD3B, ZNF548,
RPE65, CCDC89, HSD3B1, MPZL3, ZBTB10, SCP2D1, CD40LG, TRUB1, CCSER1, STAMBP, IGSF10, CFAP97D1, OR5H1, INSL6, NBPF8, HSF2, SELL, CACNA1C, OR5H15, GAGE10, TAB2, STRA6, OVGP1, ANKRD33, LRRCC1,
NAALADL2, FOXM1, TULP3, OR4D1, VKORC1L1, CBLIF, CELA2B, R3HCC1L, HEY2, ABRAXAS1, AP1M2, MRPS18A, PRR32, ALG10B, TMEM151B, SLAMF1, MROH7, RASSF8, P2RY14, CYP2C18, CCT6A, MPP7, SPMIP11, PCDHGA10, SENP3,
WFDC2, CCDC159, IQSEC3, OR8D1, POLR1H, TMEM63C, MAPT, ATP5IF1, GRXCR1, TBCE, OR5H6, USP49, BMERB1, ZNF233, PLSCR2, MYO18B, SRSF3, COPS2, TAS2R13, RNASE7, ARHGAP15, AMPD1, RAB6C, MSH5, CASQ1,
OR13D1, KLHDC10, CTAGE8, CTAGE6, CNTNAP1, SSX1, FKBP9, FOXP3, ATP1B3, DDX50, UTP4, ABCA12, FLG2, ODAD3, PELI3, RB1CC1, SV2C, OR5AR1, HOGA1, CD5L, SIRPB2, JAGN1, DPF2, ERCC6L2, KYAT1,
TNFRSF11B, FPGT-TNNI3K, PTPN13, CD109, BMP3, TGFBR2, FAM89B, HLA-B, LGALS8, ZNF143, TNPO1, CMC4, FUT5, ERBB4, AOC3, FUT8, SOD3, CETP, MIOS, SPC25, CCDC60, TAF1, CCL15, EFCAB8, ARTN,
RHCE, WDR59, VPS37A, SERINC4, ZNF880, AKR1C2, VPS8, RLBP1, MRPL37, IFI44L, GUCA1C, MTRF1, MFN2, ZNF396, SPATS2L, KCNK1, GPR149, OR56A3, OR1J4, OR8S1, APOA4, NCALD, SEL1L3, MS4A4A, TPTE,
MCEMP1, ZNF791, WDR13, DNAI2, CLDN14, TPBG, TAGLN, FBXL2, RFPL4A, NDUFAF4, VASH1, HTR3B, MC3R, CNGB1, PAGE3, ADGRG1, ANKRA2, DTX2, TRMU, TPRG1, PEX7, ARL13B, TAS2R8, SEC23A, GRIN3A,
TRAF3IP3, BPTF, SPINK7, USP15, NLRP13, GOLGA6L4, ABCA10, HSH2D, PCDHB2, DNAJB4, TMEM167A, BRMS1L, LECT2, DDTL, LCE3B, ZIM3, NDUFV2, KRCC1, HMX1, NDE1, ZNF354A, MARF1, LIMS3, GZMH, ZC2HC1B,
RNPC3, CPT1C, NPRL2, SLC40A1, CAVIN2, SPAG11A, RAMACL, FERRY3, GLRX5, BTK, UTP23, DOK2, GJA1, NSUN5, CES5A, OR1F1, SLC24A4, LEMD3, ERI1, RBM25, RPS6KB1, TUBD1, FAM181B, KIAA1671, OCM2,
MADD, RPL39, FSBP, SNAP29, NYAP2, DNAJC5B, CXCL9, WDR20, TMEM91, NUBPL, POLR2C, CPSF4, MSH2, TGIF1, KERA, SLC39A10, GK3, LIPF, HTN1, CDC20B, PRSS38, HJV, SLC34A2, ARHGEF7, SPHK1,
ECHDC1, CXCL8, ZIC4, ETV1, THOC2, RAD18, GASK1A, SDSL, OR8A1, ING4, GOLGA6D, GOLGA6B, PRDM9, PDPK1, SCRN2, GRK1, ZNF536, ALG3, GSTA3, LAIR1, LRRFIP2, PRAMEF9, RALGAPA1, OR2AP1, TRIP4,
NSMCE2, PCLAF, TGM3, CDH6, IGSF5, MBL2, DSG3, CYTL1, HCLS1, SMR3A, EPGN, MDM2, SH2D1A, GGA2, ZNF530, CPHXL2, CAMLG, GRAPL, HOXA7, SNX7, FAM227A, OR52E1, CLEC3B, ZNF771, CAAP1,
DLAT, ZNF431, NPEPL1, PPM1A, HIPK1, RAB14, GMNC, PNLIPRP1, CALML4, FCRL6, HEMGN, RAMP2, ZNF83, FABP4, TUBB8, RUSF1, SMIM42, XKR8, IGSF11, SPATA45, CA5B, BOLA1, OR5D13, TMEM161A, NACA2,
NEUROD6, FOXN3, CEACAM20, ZRANB1, RPL37, PHEX, OR11H1, HSD17B2, ZFAND6, ISL2, ANLN, NXPE2, IL4R, ZBTB38, USP17L13, CLEC1B, RPL35A, OBI1, ARL8B, IL18, SEPTIN4, RMDN1, ALDH1L1, PRCP, CPNE3,
IQCJ-SCHIP1, TRIM75, SCO1, OLFM4, CLDN17, FAM227B, DDX19A, CPLX4, GRWD1, NLRP1, ANKRD55, CSN1S1, CATSPERB, SEZ6L2, LAMTOR4, PLEKHG3, NSMCE1, GDF5, UBTF, GJA10, ZNF280A, GPR150, PPP1R2C, SPART, RESF1,
KIR3DL2, CRCT1, TACR1, PON2, TMEM265, ISOC2, GOLGA8F, OR4D2, MVK, CISD2, FAM81B, URM1, SLC7A13, KDM3B, PPM1D, ACP2, CASP1, CYP2C8, LDLRAD3, LYZL4, SUFU, ZNF71, KRTAP5-7, TJP2, DUSP10,
TIGD7, ZNF75A, COL3A1, CTSL, IGF1, BANK1, OR5H2, WWC1, KIR2DL3, LEFTY1, TNFSF12, UBQLN2, SPMIP10, RNF135, GATM, AFG2B, MBD4, OR1L1, CFH, MMP10, CBX4, FHL5, LRIT3, ZMYM4, SLC26A4,
NMS, DRC8, G3BP1, OR6C6, THBS2, MIPOL1, LIFR, DNAAF19, CCDC125, BBOX1, RAB33B, LOC107985101, XNDC1N, SLC25A46, HCN2, BCKDHA, KLF2, TSHR, HSFX3, PABPC4, SULT1A3, ABHD10, CLEC2A, ALAS2, ANXA10,
CD46, CHCHD6, NXNL2, CCL20, ZNF649, MITD1, MBD3L2, CNTNAP5, ABHD2, TACR3, OR8B3, H2AC7, XBP1, SUN5, FBXW12, SF3B1, RHBDD2, TAS2R43, TAS2R31, AQP8, LANCL1, SF3B3, CCDC152, CABIN1, LEKR1,
ZNF304, OR9I1, ARID1B, SSB, SAPCD1, BORCS7, BSG, RPUSD2, DEFB123, RBP4, TULP1, SPA17, COL6A1, KPNA2, TPD52, PCBP1, REDIC1, FAM229A, NRBP1, AMOTL1, CYSLTR1, DCAF8L2, DGKB, OR2G2, NIF3L1,
PRDM4, TRIM26, PPIL3, EMC4, SPDL1, ZFPM2, BTF3L4, GJB7, RGS22, TMEM71, PLCB4, H2BC14, LHX2, KRT31, ZNF276, MT3, YIPF3, BMP2, OR6M1, CWC27, EXT1, LSP1, OPRM1, CDK10, LTBP4,
PFN1, TAMM41, UFL1, SMIM14, OR4K17, BAG2, GALM, MYH4, TMPRSS3, ANXA2, ARHGEF25, TSPAN8, NPIPB15, BAZ2B, LY96, TCP11L1, CLEC17A, MAST3, CHAC1, SLC6A20, CYP4F22, DHDDS, YLPM1, FIG4, AMY1C,
ZCCHC13, SIMC1, TRIM24, SLC26A7, UBE2D1, TAS2R1, SLC66A3, TIPE1, PCDHAC1, RBM4, FAM184B, PWWP3A, THOC1, NLRP11, RPL7L1, POU2F2, B3GALT4, RTL4, COL17A1, RGS6, SGCG, ITGA10, ADAP1, HCN3, CLPSL2,
UQCR11, COX10, GP6, ZBTB45, CNDP1, MRPL44, PGBD2, SNAP23, CSPG5, FNDC4, TNNC1, SNAPIN, RPS27, WDR74, KCTD10, RAD50, CDKAL1, ZNF611, CYP19A1, OR52A1, LLPH, KSR2, B4GALNT2, FABP12, UBN1,
DPRX, ABHD17C, RAB27B, FUT2, OR2T11, WDR54, DUSP9, PFDN5, VPS28, SLC17A4, TBX19, TAS2R30, UIMC1, CSTA, ANAPC4, THUMPD3, GARIN1B, SMG8, PTGDR, ITGA7, SPAST, HBZ, ITIH2, NANOS2, ACMSD,
UPK3A, ZNF221, G6PC1, RHOXF2B, PYROXD1, H2BC3, REXO5, MMP24, PCYOX1L, PARP16, KRT222, PPP1R9A, AMY1A, DEFB132, BEX2, ZNF716, TENM1, A2ML1, CSH2, CSH1, IRF3, LELP1, OR52N4, TOR1B, KTN1,
H2AP, BTNL3, TMEM9, EEF2K, DEFB125, CWF19L1, RUNX1, LDHAL6A, ANXA9, PLEKHO2, NOXRED1, RHOBTB3, CFC1B, ATP10D, RND3, PLOD2, SLAMF6, CCDC174, LNPEP, FEM1C, PLAAT2, OAZ1, PHYH, GNB4, M6PR,
WDR46, MICB, SOCS1, TMEM213, WTAP, PLSCR1, ZFYVE26, LMO3, FCHO2, TOR3A, CSNK2B, MAP2K1, TIPIN, UPP1, TSPAN10, CLDN7, SCYGR10, NOL6, CABP5, BTN3A3, PCDHB4, SPSB4, SNAP25, CYP4V2
